Gene set: QIMR-WIL
Species: Homo sapiens
Database: Harmonizome dataset Sanger Dependency Map Cancer Cell Line Proteomics
Description: cell line derived from Acute Myeloid Leukemia Tumour (Cell Model Passports, SIDM00467)
Link: https://cellmodelpassports.sanger.ac.uk/passports/SIDM00467
Set type: cell line
Association: gene-cell line associations by differential expression of genes across cell lines
Measurement: protein expression by mass spectrometry

Higher abundance (98):
- ZMYM4 (zinc finger MYM-type containing 4)
- TIGAR (TP53 induced glycolysis regulatory phosphatase)
- CORO1A (coronin 1A)
- FDXR (ferredoxin reductase)
- STK38L (serine/threonine kinase 38 like)
- PSME2 (proteasome activator subunit 2)
- GPR45 (G protein-coupled receptor 45)
- IRF9 (interferon regulatory factor 9)
- ZKSCAN2 (zinc finger with KRAB and SCAN domains 2)
- SART3 (spliceosome associated factor 3, U4/U6 recycling protein)
- CD58 (CD58 molecule)
- HLA-G (major histocompatibility complex, class I, G)
- DBI (diazepam binding inhibitor, acyl-CoA binding protein)
- SP100 (SP100 nuclear body protein)
- NUDT2 (nudix hydrolase 2)
- ABHD14B (abhydrolase domain containing 14B)
- RAC2 (Rac family small GTPase 2)
- PALS1 (protein associated with LIN7 1, MAGUK p55 family member)
- CSK (C-terminal Src kinase)
- HLA-DRB4 (major histocompatibility complex, class II, DR beta 4)
- MBD2 (methyl-CpG binding domain protein 2)
- CD40 (CD40 molecule)
- MVD (mevalonate diphosphate decarboxylase)
- CAPZB (capping actin protein of muscle Z-line subunit beta)
- ISG15 (ISG15 ubiquitin like modifier)
- NAALAD2 (N-acetylated alpha-linked acidic dipeptidase 2)
- DAZAP1 (DAZ associated protein 1)
- PDCD4 (programmed cell death 4)
- SNRNP70 (small nuclear ribonucleoprotein U1 subunit 70)
- SNX11 (sorting nexin 11)
- PDLIM1 (PDZ and LIM domain 1)
- NFKB1 (nuclear factor kappa B subunit 1)
- TREX1 (three prime repair exonuclease 1)
- DHRS2 (dehydrogenase/reductase 2)
- SFSWAP (splicing factor SWAP)
- STAT1 (signal transducer and activator of transcription 1)
- SH3KBP1 (SH3 domain containing kinase binding protein 1)
- ALDOC (aldolase, fructose-bisphosphate C)
- CD70 (CD70 molecule)
- RAB8B (RAB8B, member RAS oncogene family)
- RFX5 (regulatory factor X5)
- EBI3 (Epstein-Barr virus induced 3)
- RAP1A (RAP1A, member of RAS oncogene family)
- IL4I1 (interleukin 4 induced 1)
- SNRPD2 (small nuclear ribonucleoprotein D2 polypeptide)
- THBS1 (thrombospondin 1)
- PIP4K2A (phosphatidylinositol-5-phosphate 4-kinase type 2 alpha)
- GPHN (gephyrin)
- BACC1 (BPTF associated chromatin complex component 1)
- POLR3C (RNA polymerase III subunit C)
- PSIP1 (PC4 and SRSF1 interacting protein 1)
- SNRPD3 (small nuclear ribonucleoprotein D3 polypeptide)
- ADAM1A (ADAM metallopeptidase domain 1A (pseudogene))
- SNRPA (small nuclear ribonucleoprotein polypeptide A)
- VTN (vitronectin)
- TMSB4X (thymosin beta 4 X-linked)
- PSME1 (proteasome activator subunit 1)
- HLA-H (major histocompatibility complex, class I, H (pseudogene))
- MEF2B (myocyte enhancer factor 2B)
- GRB2 (growth factor receptor bound protein 2)
- RAB4B (RAB4B, member RAS oncogene family)
- PGM1 (phosphoglucomutase 1)
- LRRC8D (leucine rich repeat containing 8 VRAC subunit D)
- LYSMD2 (LysM domain containing 2)
- ACTBL2 (actin beta like 2)
- SLAMF6 (SLAM family member 6)
- BAX (BCL2 associated X, apoptosis regulator)
- BID (BH3 interacting domain death agonist)
- HECTD1 (HECT domain E3 ubiquitin protein ligase 1)
- FAS (Fas cell surface death receptor)
- ANXA6 (annexin A6)
- SUB1 (SUB1 regulator of transcription)
- UBE2Q1 (ubiquitin conjugating enzyme E2 Q1)
- GRAP2 (GRB2 related adaptor protein 2)
- FNBP1 (formin binding protein 1)
- FDPS (farnesyl diphosphate synthase)
- PTPN6 (protein tyrosine phosphatase non-receptor type 6)
- GLRX (glutaredoxin)
- DNM1 (dynamin 1)
- RAB28 (RAB28, member RAS oncogene family)
- RGS10 (regulator of G protein signaling 10)
- PRPF31 (pre-mRNA processing factor 31)
- CDC42 (cell division cycle 42)
- ZNF566 (zinc finger protein 566)
- CORO7 (coronin 7)
- HLA-DRB3 (major histocompatibility complex, class II, DR beta 3)
- CAPZA1 (capping actin protein of muscle Z-line subunit alpha 1)
- LAP3 (leucine aminopeptidase 3)
- SMAP2 (small ArfGAP2)
- NR3C1 (nuclear receptor subfamily 3 group C member 1)
- PRPSAP2 (phosphoribosyl pyrophosphate synthetase associated protein 2)
- PLS1 (plastin 1)
- NUDT4 (nudix hydrolase 4)
- UBE3C (ubiquitin protein ligase E3C)
- NFKB2 (nuclear factor kappa B subunit 2)
- ACTA1 (actin alpha 1, skeletal muscle)
- SH3RF1 (SH3 domain containing ring finger 1)
- TSEN15 (tRNA splicing endonuclease subunit 15)

Lower abundance (98):
- AASTH16
- ABCD3 (ATP binding cassette subfamily D member 3)
- ACAD11 (acyl-CoA dehydrogenase family member 11)
- ACP2 (acid phosphatase 2, lysosomal)
- ACTR8 (actin related protein 8)
- AFAP1L2 (actin filament associated protein 1 like 2)
- ANAPC7 (anaphase promoting complex subunit 7)
- AP2A2 (adaptor related protein complex 2 subunit alpha 2)
- AP3M1 (adaptor related protein complex 3 subunit mu 1)
- ATP13A3 (ATPase 13A3)
- ATP2B2 (ATPase plasma membrane Ca2+ transporting 2)
- ATP6AP2 (ATPase H+ transporting accessory protein 2)
- AUH (AU RNA binding methylglutaconyl-CoA hydratase)
- AURKA (aurora kinase A)
- BICD2 (BICD cargo adaptor 2)
- BOLA1 (bolA family member 1)
- BRCA1 (BRCA1 DNA repair associated)
- C11orf58 (chromosome 11 open reading frame 58)
- CANT1 (calcium activated nucleotidase 1)
- CBR1 (carbonyl reductase 1)
- CDKAL1 (CDKAL1 threonylcarbamoyladenosine tRNA methylthiotransferase)
- CDNF (cerebral dopamine neurotrophic factor)
- CERS2 (ceramide synthase 2)
- CHCHD4 (coiled-coil-helix-coiled-coil-helix domain containing 4)
- CIP2A (cellular inhibitor of PP2A)
- CLSPN (claspin)
- CMC1 (C-X9-C motif containing 1)
- CTSC (cathepsin C)
- CTSD (cathepsin D)
- CUX1 (cut like homeobox 1)
- CYFIP1 (cytoplasmic FMR1 interacting protein 1)
- DAGLB (diacylglycerol lipase beta)
- DERL1 (derlin 1)
- DIP2A (DIP2 acetate--CoA ligase A)
- ERGIC2 (ERGIC and golgi 2)
- EXOC4 (exocyst complex component 4)
- EXOC7 (exocyst complex component 7)
- FAM3C (FAM3 metabolism regulating signaling molecule C)
- FCGBP (Fc gamma binding protein)
- FERMT1 (FERM domain containing kindlin 1)
- FGF11 (fibroblast growth factor 11)
- FNDC3A (fibronectin type III domain containing 3A)
- GATC (glutamyl-tRNA amidotransferase subunit C)
- GINS2 (GINS complex subunit 2)
- GOSR2 (golgi SNAP receptor complex member 2)
- GRSF1 (G-rich RNA sequence binding factor 1)
- GTSE1 (G2 and S-phase expressed 1)
- ISCA1 (iron-sulfur cluster assembly 1)
- ITGB1 (integrin subunit beta 1)
- KCTD5 (potassium channel tetramerization domain containing 5)
- KDM4E (lysine demethylase 4E)
- KIAA2013 (KIAA2013)
- KIF23 (kinesin family member 23)
- LAMTOR4 (late endosomal/lysosomal adaptor, MAPK and MTOR activator 4)
- LCMT1 (leucine carboxyl methyltransferase 1)
- LGALS3BP (galectin 3 binding protein)
- LSM14B (LSM family member 14B)
- MAFA (MAF bZIP transcription factor A)
- MFN1 (mitofusin 1)
- MTMR11 (myotubularin related protein 11)
- NECAB2 (N-terminal EF-hand calcium binding protein 2)
- NPC1 (NPC intracellular cholesterol transporter 1)
- NPEPL1 (aminopeptidase like 1)
- PCID2 (PCI domain containing 2)
- PCLO (piccolo presynaptic cytomatrix protein)
- PCYOX1 (prenylcysteine oxidase 1)
- PDZD11 (PDZ domain containing 11)
- PHF20L1 (PHD finger protein 20 like 1)
- POLA1 (DNA polymerase alpha 1, catalytic subunit)
- PPFIA1 (PPFI scaffold protein A1)
- PPP2R1B (protein phosphatase 2 scaffold subunit Abeta)
- RBM47 (RNA binding motif protein 47)
- SCAMP1 (secretory carrier membrane protein 1)
- SCCPDH (saccharopine dehydrogenase (putative))
- SDF4 (stromal cell derived factor 4)
- SLC17A5 (solute carrier family 17 member 5)
- SLC25A24 (solute carrier family 25 member 24)
- SLC27A4 (solute carrier family 27 member 4)
- SPAST (spastin)
- SPTY2D1 (SPT2 chromatin protein domain containing 1)
- TACC3 (transforming acidic coiled-coil containing protein 3)
- TBC1D23 (TBC1 domain family member 23)
- TIMELESS (timeless circadian regulator)
- TMEM165 (transmembrane protein 165)
- TRIM26 (tripartite motif containing 26)
- TRIM27 (tripartite motif containing 27)
- TTC27 (tetratricopeptide repeat domain 27)
- TWF1 (twinfilin actin binding protein 1)
- UBE2C (ubiquitin conjugating enzyme E2 C)
- UBE2J1 (ubiquitin conjugating enzyme E2 J1)
- UHRF1 (ubiquitin like with PHD and ring finger domains 1)
- XPO4 (exportin 4)
- XRCC4 (X-ray repair cross complementing 4)
- YIPF5 (Yip1 domain family member 5)
- YME1L1 (YME1 like 1 ATPase)
- ZC3H12D (zinc finger CCCH-type containing 12D)
- ZMYM3 (zinc finger MYM-type containing 3)
- ZWILCH (zwilch kinetochore protein)
